Pediatric Obesity
Homo sapiens, DisGeNET, curated associations

UMLS: C2362324
Class: Disease or Syndrome

Associated genes (4):
- FTO (FTO alpha-ketoglutarate dependent dioxygenase): score 0.40; CTD; 1 papers
- APOA1 (apolipoprotein A1): score 0.30; CTD; 1 papers
- CETP (cholesteryl ester transfer protein): score 0.30; CTD; 1 papers
- APOA5 (apolipoprotein A5): score 0.30; CTD; 1 papers
